Organism: Homo sapiens
Source: CellMarker 2.0
Tissue: Peripheral blood
Condition: normal

Marker genes (4):
- CD3: experiment (PMID 28777444)
- CD4 (CD4 molecule): experiment (PMID 2589983, 28777444)
- Leu-3a: experiment (PMID 11193739)
- SELL (selectin L): reported as CD62L; experiment (PMID 2589983)

Cell type: T helper cell, Peripheral blood
Cell Ontology: CL:0000912
Papers: T lymphocyte subsets in the peripheral blood in patients with primary biliary cirrhosis. Arerugi = [Allergy] 1989 (PMID 2589983) | Immunocytochemical analysis of cellular infiltrates in human appendicitis. Surgery today 2001 (PMID 11193739) | Intracellular Cytokine Detection by Flow Cytometry in Surface Marker-Defined Human Peripheral Blood Mononuclear T Cells. Current protocols in toxicology 2017 (PMID 28777444)
